PMC3664578-pone.0064868.s002.xlsx-Fig1-Table1-Genes Down-Regulated By EBV D7 V Resting B Cells P 0 01 FC 1 5 N 679
Homo sapiens, Enrichr library Rummagene signatures

Study: PMC3664578
Set type: gene sets mined from supplementary tables of open-access papers
Resource: https://rummagene.com/

Labelled down (677):
BCLAF1, IFRD1, COX4I1, SECISBP2, TRIO, RICTOR, BOD1L1, NOP53, RBM3, SLC9A8, ZEB2, AFF3, STX5, ZBTB21, CHPT1, USPL1, CRY2, RSRC2, STIM2, PELI1, SLC25A28, HBB, MAP1LC3B2, ZNF136, SMAP2,
PPTC7, USP8, DEFB125, GNA12, HEBP2, CHD1, EBF1, MAP3K2, TCF7, B9D2, TRA2A, CCDC93, PAQR3, RNF125, GGA2, DNMBP, CDKN1B, SLC2A14, IRAK2, TMX4, KDM6A, SDE2, PIP4P1, SPRY1, RAB18,
GNG2, HBD, ATP2B1, RCAN3, PYGM, CEP120, ZXDC, SCAF8, DDX21, EIF1AD, DNAJC27, DYNLT3, GH1, GH2, SLC2A3, SIGLEC16, BRD1, NUAK2, ZXDA, FOXP1, SUCO, RGCC, FFAR2, PRDM2, KLF3,
BACH1, LARGE1, TSC22D3, RNF11, MOB3A, CENPC, DENND4A, MYLIP, ATF7IP, ARID4A, FBXO3, BEX1, ISCU, OR5AR1, TTN, CWC25, SIK1, CNPPD1, CHMP7, RANBP2, PPIL4, BNIP1, ANKRD11, CD14, SLC25A36,
ARRDC2, ANKRD49, HGSNAT, ZNF483, PLK3, APPL2, CNOT6L, RCN2, USP24, RPS15, ADAM28, R3HDM4, TNFRSF13C, KRTAP5-7, TAMALIN, DCP1A, NR3C2, MTSS1, MSL2, RBSN, RELB, FHIP2A, NFKBID, ZBTB20, NR4A3,
RLF, CSHL1, KRT16, CST3, KHNYN, PNRC1, GPATCH3, BTG1, TRIM62, NRIP1, CDKN1A, ISCA1, GOLGA4, OSBPL10, RB1CC1, CASZ1, RAB30, KDM2A, RNF38, PNPLA8, EEF1A1P5, ZBTB10, TTLL13, VEZF1, RIPOR1,
HNRNPA0, CASP8, BTBD9, CLK1, NR4A1, KCNH4, GMEB2, ZNF394, MKNK2, SFPQ, TLK2, MEF2D, CSGALNACT1, IRF2BP2, HHEX, TCP11L2, AREG, RGS1, TAGLN, DUSP8, FCRL1, KMT2C, ARRDC3, CNIH2, PCF11,
CTRL, MBNL2, TMEM183A, DAZAP2, NFKBIA, RASA3, DKK3, SERTAD2, RNMT, PDZD8, CSNK1G3, EML4, PCBP2, BAG3, KLF4, TREM1, CSRNP1, KRAS, SRSF5, NFKBIE, MAML3, NR4A2, MARCHF6, LCOR, NR1H2,
ATG14, C5AR1, KANSL2, ZBTB18, TMEM62, LRRC8A, TET3, GPRC5D, CHIC2, MGAT5, SYS1, HAUS3, CD37, BCL2L11, PI4K2A, ZBTB1, KRTAP5-2, CYRIA, CIRBP, SIGLEC11, NR3C1, ZBTB43, IKZF5, BORCS5, OR52N5,
WAC, ABHD13, U2AF1, TNKS2, BCL7B, QRFP, PPP4R1, BEX2, CORO7, ARHGAP25, ZBTB16, DHX40, S1PR1, RGS2, ADNP2, IER5, SNRPA1, MAP1LC3B, MORF4L1, TPST1, HECA, PRRC2C, NLRP1, FOXK2, DNAJB1,
DDX3Y, ARHGAP32, AMIGO3, FOXD4, KMT2E, ABCG1, JMY, PRDM4, SYF2, CEMIP2, TRAF6, SUMO2, FBXO21, CSGALNACT2, ANKRD42, PPP1R15B, SKP1, REM2, RIT1, RYK, YTHDF3, THBS1, VSIR, CCDC59, ASIC3,
EPC2, KLF10, MYADM, MTMR3, TAPT1, GTF2IRD2, CXCL16, JUNB, IQSEC1, FAM76B, VAMP2, RORA, RAB21, CNOT8, TRAPPC10, VDAC2, ARHGAP24, SLC38A11, FBRS, SERINC1, RSL24D1, HIP1R, JUND, SPAG4, TNRC6B,
SOS2, OSER1, KCNH8, ETV3, ZBTB12, RPS20, KAT6A, TUBA1A, SESN3, MED26, RBM14-RBM4, IER2, GABPB1, CXCR4, PDE1B, FMNL1, TSPYL2, ZFP36L2, MCM9, COBLL1, CRIP1, ZFAND2A, DMWD, KLF6, SLC2A1,
EIF2AK3, DUSP6, TSPAN33, CALM1, SUSD6, FOXD4L1, CYLD, JMJD1C, CDC42, RBM14, CCNK, CHMP1B, CXCR5, SIGLEC10, SLC49A4, CPVL, STMN2, GNB5, PPM1A, VAV3, PPBP, TLR2, KLHL24, LYN, CFAP45,
ARIH1, RAB11FIP1, EVI2B, ST14, ZNF670, TSPYL4, PMAIP1, GGNBP2, TAGAP, FOXD4L4, VCAN, TXNIP, ARPP19, SOX5, SRSF7, KDM2B, NDRG1, ZNF639, RBM33, PER1, RAB11FIP2, EIF1AX, FCN1, SP4, BRAF,
SLC25A26, USP36, TRAF4, CIB1, ZXDB, ARL4A, GAB4, KRTAP5-10, RND2, CYCS, VN1R2, ZFP91, TGFB1, SAMD8, SEC24B, CSH2, IL1B, PHF20, GABARAPL3, GARRE1, KBTBD2, SIPA1L1, BACH2, GPRASP1, SPINT2,
RASGRP2, TLE4, SPOPL, PRNP, ENSA, PRKCE, PDE4D, NINJ1, PAN3, YPEL5, VSIG1, CDC14A, RBM38, PATL1, DDX5, KLF7, KLF12, SMURF1, SRSF6, RASGEF1B, PLEKHA1, TP53INP2, PHF1, HIPK1, IRS2,
SIRT1, MLF1, YBX3, EMP3, SNX9, ABCB1, OR2T12, LHFPL7, SKI, HIVEP1, ELF1, PITPNM2, ZDHHC23, ZNF687, FOSL2, JARID2, DOP1B, YTHDC1, RAPGEF1, H3-3A, TUT4, ZNF317, SMAD7, PLEKHA3, IST1,
REL, PPP1R15A, GPR183, TGFBI, JUN, LRRFIP1, EIF1B, NR1D2, EIF5, FRS2, FBXO33, ZRANB1, EZR, SIN3A, TRMO, SELENOK, MMD, YPEL3, TMF1, MYO15B, RPS6KB1, GTF2IRD2B, SARAF, VN1R3, EAPP,
DDX3X, PTS, ZFAND5, MOAP1, CHD6, ILKAP, LMBR1L, PTMA, ABCA1, MED13L, MAPK8IP3, AHNAK, GABBR1, PPFIBP2, KLF2, TOM1, INO80D, ZEB1, DENND3, CHRNB4, CTDSPL2, PIKFYVE, RHBDD2, PPP4R3A, APLP2,
TAF7, TSC22D2, ZNF329, GALNT3, LFNG, LPP, DCLK2, MDM4, BANF1, RPL30, PACS1, KLF11, WDR26, PFDN5, GAB2, TLE1, RBM39, DUSP1, JAM3, FOXO1, RALGAPA1, ST6GALNAC6, EIF1, FAM117B, NLGN3,
BNIP2, SECISBP2L, MAFB, PXDC1, FFAR1, FOXD4L5, AKAP8, FCRL2, HIF1A, RPL27A, KDM6B, FOXD4L6, GTF3C4, SPOCK2, TTC3, TMEM183BP, PTBP2, TP53BP2, BAZ2A, SMCHD1, IRF2BPL, CCNL1, FOXD4L3, PTP4A1, SMAD3,
TRA2B, GABARAPL1, CEP95, TSPYL1, DUSP10, EP300, TOB1, DYRK1A, IFNGR2, SNN, OR10A4, CDS2, EIF1AY, DDX24, SNRK, ICOSLG, UBXN7, KAT7, ITPRIP, VCPKMT, BLTP3B, ZNF644, PIGA, RPGR, PIGB,
IDS, KLHDC2, ZFP36, GNA13, FOS, SKIL, PNPLA2, FTH1, USP16, OVGP1, TNFAIP3, CD83, LAPTM5, ARL8A, WBP11, SDK2, HBP1, DDX6, FCN2, MEX3C, CFL2, NXF1, PIK3CA, SF1, SMAGP,
EPHA4, TSPYL6, IFT57, BAIAP3, CREBBP, IL6, BSDC1, RARA, EFCAB12, MTMR6, OR2T33, CDC42SE1, ZNF395, IQCN, PIK3IP1, RAB37, ZC3H12A, MARCHF8, CD69, ZNF124, OR2T8, KRR1, MTMR10, XYLT1, SH2B3,
RBBP6, H1-10, EEF1A1, FOSB, ZNF821, MPP7, RNF139, SBDS, RHOB, MRGPRD, USP7, ARID4B, TEX14, CHD2, EIF4H, LY6G5B, FNBP4, RNF208, HERC1, SESTD1, PRDM8, JOSD1, KAT6B, KLF9, HES1,
USP3, BAMBI, FEM1B, SEC61A2, CSH1, FBXO11, FEM1C, USP30, CD55, GCM1, ZNF711, AMFR, ITGAM, UBALD2, UBL3, LYZ, FAM53B, ARID5A, OGFRL1, DNAJB13, TLE5, AFF4, LPAR2, PELI2, EPC1,
LAPTM4A, H3-5
